Organism: Caenorhabditis elegans
Source: Gene Ontology annotations
Aspect: biological process
Evidence codes: EXP inferred from experiment; IBA biological aspect of ancestor; IEA electronic annotation

Genes annotated directly (3):
- hmr-1 (Cadherin-related hmr-1): involved in, EXP PMID:25850673; IBA; IEA
- hmp-1 (Alpha-catenin-like protein hmp-1;Vinculin): involved in, EXP PMID:25850673
- hmp-2 (Armadillo/beta-catenin-like repeat protein;Beta-catenin-like protein hmp-2): involved in, EXP PMID:25850673

Genes annotated directly: involved in, IBA (7):
cdh-12 cdh-5 cdh-1 fmi-1 afd-1 cdh-7 cdh-8

Complexes and other annotated entities (1):
- Catenin-Cadherin complex: involved in, EXP PMID:25850673

GO term: cell-cell adhesion mediated by cadherin
The attachment of one cell to another cell via a cadherin, transmembrane proteins having repeating extracellular calcium ion binding domains.
Identifier: GO:0044331
Parent terms: is a cell-cell adhesion
